Set: glandular epithelial cell development (GO:0002068)
Species: Danio rerio
Database: FishEnrichr library GO Biological Process 2018
Set type: genes annotated to a Gene Ontology biological process

Genes (21):
slc30a8, wfs1b, lepr, c2cd4a, arxa, bhmt, cdkal1, isl1a, srebf1, gcga, hnf4a, hnf1ba, glis3, ankrd55, kcnj11, ide, fitm2, hnf1a, thada, gck, dhps
